phosphate-containing compound metabolic process (GO:0006796)
Homo sapiens, miEAA, GO Annotations indirect mature

microRNAs (228):
hsa-miR-663a, hsa-miR-548f-5p, hsa-miR-548j-3p, hsa-miR-4252, hsa-miR-3529-5p, hsa-miR-8076, hsa-miR-30a-5p, hsa-miR-101-5p, hsa-miR-6499-3p, hsa-miR-3938, hsa-miR-3924, hsa-miR-4793-5p, hsa-miR-4683, hsa-miR-6716-3p, hsa-miR-3927-3p, hsa-miR-3202, hsa-miR-629-5p, hsa-miR-193b-3p, hsa-miR-5186, hsa-miR-548z, hsa-miR-17-5p, hsa-miR-106a-5p, hsa-miR-122-5p, hsa-miR-548x-3p, hsa-miR-129-5p,
hsa-miR-548x-5p, hsa-miR-422a, hsa-miR-3929, hsa-miR-497-5p, hsa-miR-513b-3p, hsa-miR-146a-5p, hsa-miR-6807-5p, hsa-let-7a-5p, hsa-miR-484, hsa-miR-548aj-5p, hsa-miR-190a-3p, hsa-miR-135a-5p, hsa-miR-664a-5p, hsa-miR-4524a-5p, hsa-miR-3679-3p, hsa-miR-627-5p, hsa-miR-6889-3p, hsa-miR-4435, hsa-miR-548h-3p, hsa-miR-27a-3p, hsa-miR-4279, hsa-miR-4791, hsa-miR-548d-3p, hsa-miR-335-5p, hsa-miR-633,
hsa-miR-590-5p, hsa-miR-6888-5p, hsa-let-7d-5p, hsa-miR-7703, hsa-miR-4458, hsa-miR-181c-5p, hsa-miR-3606-3p, hsa-miR-513a-3p, hsa-miR-455-5p, hsa-miR-4537, hsa-miR-629-3p, hsa-miR-6720-5p, hsa-miR-5699-3p, hsa-miR-6830-5p, hsa-miR-211-5p, hsa-miR-675-5p, hsa-miR-1283, hsa-miR-1827, hsa-miR-3646, hsa-miR-144-3p, hsa-miR-324-3p, hsa-miR-1825, hsa-miR-891b, hsa-miR-1-3p, hsa-miR-433-5p,
hsa-miR-93-3p, hsa-miR-8055, hsa-miR-651-3p, hsa-let-7b-5p, hsa-miR-4524b-5p, hsa-miR-3190-5p, hsa-miR-6831-5p, hsa-miR-200a-3p, hsa-miR-548bb-3p, hsa-miR-24-3p, hsa-miR-4738-3p, hsa-miR-561-5p, hsa-miR-4649-3p, hsa-miR-15a-5p, hsa-miR-1247-3p, hsa-miR-130a-3p, hsa-miR-3160-3p, hsa-miR-98-5p, hsa-miR-892c-5p, hsa-miR-196a-5p, hsa-miR-766-3p, hsa-miR-4438, hsa-miR-548am-3p, hsa-miR-522-3p, hsa-miR-1246,
hsa-miR-29b-1-5p, hsa-miR-200a-5p, hsa-miR-646, hsa-miR-361-5p, hsa-miR-4793-3p, hsa-miR-548aj-3p, hsa-miR-503-5p, hsa-miR-548s, hsa-miR-548ac, hsa-miR-4802-3p, hsa-miR-8073, hsa-miR-6856-5p, hsa-miR-5093, hsa-miR-5007-5p, hsa-let-7c-5p, hsa-miR-4786-5p, hsa-miR-6864-3p, hsa-miR-485-5p, hsa-miR-6893-5p, hsa-miR-6504-3p, hsa-miR-92a-3p, hsa-let-7e-5p, hsa-miR-6502-3p, hsa-miR-548ah-3p, hsa-miR-7151-3p,
hsa-miR-3187-3p, hsa-miR-744-5p, hsa-miR-155-5p, hsa-miR-21-5p, hsa-miR-4524a-3p, hsa-miR-665, hsa-miR-6838-5p, hsa-miR-365a-3p, hsa-miR-379-5p, hsa-miR-34a-5p, hsa-miR-5582-3p, hsa-miR-136-5p, hsa-miR-4684-5p, hsa-miR-3156-5p, hsa-miR-5011-5p, hsa-miR-4701-5p, hsa-miR-340-5p, hsa-miR-4726-3p, hsa-miR-15b-5p, hsa-miR-4433a-3p, hsa-miR-16-5p, hsa-miR-3650, hsa-miR-4421, hsa-miR-4768-3p, hsa-miR-513c-3p,
hsa-miR-4715-3p, hsa-miR-215-5p, hsa-miR-6840-5p, hsa-miR-1976, hsa-miR-200b-3p, hsa-miR-3672, hsa-miR-6748-3p, hsa-miR-3064-3p, hsa-miR-221-5p, hsa-miR-195-5p, hsa-miR-6808-5p, hsa-miR-19a-3p, hsa-miR-1207-5p, hsa-miR-7160-5p, hsa-miR-1468-3p, hsa-miR-192-5p, hsa-miR-548g-5p, hsa-miR-548aw, hsa-miR-548aq-3p, hsa-let-7i-5p, hsa-miR-7854-3p, hsa-miR-935, hsa-miR-924, hsa-miR-374a-5p, hsa-miR-6512-3p,
hsa-miR-19b-3p, hsa-miR-4533, hsa-miR-548ae-3p, hsa-miR-141-3p, hsa-let-7f-5p, hsa-miR-3130-3p, hsa-miR-4699-3p, hsa-miR-3974, hsa-miR-29b-3p, hsa-miR-5009-3p, hsa-miR-6884-5p, hsa-miR-940, hsa-miR-4797-5p, hsa-miR-185-5p, hsa-miR-181d-5p, hsa-miR-6849-3p, hsa-miR-4487, hsa-miR-200c-3p, hsa-miR-588, hsa-miR-4794, hsa-let-7g-5p, hsa-miR-4478, hsa-miR-3163, hsa-miR-128-3p, hsa-miR-455-3p,
hsa-miR-3926, hsa-miR-26b-5p, hsa-miR-574-3p, hsa-miR-558, hsa-miR-124-3p, hsa-miR-5580-3p, hsa-miR-518d-3p, hsa-miR-508-5p, hsa-miR-6771-3p, hsa-miR-200b-5p, hsa-miR-3201, hsa-miR-6516-5p, hsa-miR-506-5p, hsa-miR-4763-3p, hsa-miR-93-5p, hsa-miR-7161-3p, hsa-miR-3675-3p, hsa-miR-181b-5p, hsa-miR-6758-5p, hsa-miR-181a-5p, hsa-miR-5583-3p, hsa-miR-429, hsa-miR-224-3p, hsa-miR-132-3p, hsa-miR-4500,
hsa-miR-424-5p, hsa-miR-5584-5p, hsa-miR-374b-3p
